abnormal eosinophil physiology
Mus musculus, Mouse Genome Informatics, Mammalian Phenotype annotations of single-gene genotypes

any functional anomaly of the immature or mature forms of a granular leukocyte with a nucleus that usually has two lobes connected by one or more slender threads of chromatin, and cytoplasm containing coarse, round granules that are uniform in size and which can be stained by the dye eosin and is involved in clearance of parasitic infections and in allergic reactions

Identifier: MP:0002465
Synonyms: abnormal eosinocyte physiology; abnormal eosinophilic leucocyte physiology; abnormal eosinophilic leukocyte physiology; eosinophil dysfunction
Parent terms: is a abnormal granulocyte physiology
Child terms with annotated genes: impaired eosinophil recruitment (19); impaired eosinophil chemotaxis (2)

Genes whose perturbation gives this phenotype (14):
- C3ar1 (complement component 3a receptor 1): C3ar1<tm1Raw>/C3ar1<tm1Raw> PMID:12421977
- Fyn (Fyn proto-oncogene, Src family tyrosine kinase): Fyn<tm1Rmp>/Fyn<tm1Rmp> PMID:11306441
- Ccr3 (C-C motif chemokine receptor 3): Ccr3<tm1Cge>/Ccr3<tm1Cge> PMID:11830666
- Morrbid (myeloid RNA regulator of BCL2L11 induced cell death): Morrbid<em1Flv>/Morrbid<em1Flv> PMID:27525555
- S100a4 (S100 calcium binding protein A4): S100a4<tm1.1Abres>/S100a4<tm1.1Abres> PMID:20519440
- Inpp5d (inositol polyphosphate-5-phosphatase D): Inpp5d<m1Btlr>/Inpp5d<m1Btlr>
- Csf2rb (colony stimulating factor 2 receptor, beta, low-affinity (granulocyte-macrophage)): Csf2rb<tm1Mur>/Csf2rb<tm1Mur> PMID:8839836; Csf2rb<tm1Mur>/Csf2rb<tm1Mur> PMID:7697542
- Spred1 (sprouty protein with EVH-1 domain 1, related sequence): Spred1<tm1Hiin>/Spred1<tm1Hiin> PMID:15630138
- Cxcr2 (C-X-C motif chemokine receptor 2): Cxcr2<tm1Mwm>/Cxcr2<tm1Mwm> PMID:11801688
- Icam2 (intercellular adhesion molecule 2): Icam2<tm1Jcgr>/Icam2<tm1Jcgr> PMID:10023766
- Gnai2 (G protein subunit alpha i2): Gnai2<tm1Lbi>/Gnai2<tm1Lbi> PMID:17360531
- Il1rl1 (interleukin 1 receptor-like 1): Il1rl1<tm1Anjm>/Il1rl1<tm1Anjm> PMID:10727469
- Cst7 (cystatin F (leukocystatin)): Cst7<tm1.2Arte>/Cst7<tm1.2Arte> PMID:27067058
- Siglecf (sialic acid binding Ig-like lectin F): Siglecf<tm1.2Avrk>/Siglecf<tm1.2Avrk> PMID:17272508

Further genes annotated to more specific terms (18):
- Ccl11 (C-C motif chemokine ligand 11)
- Traf3ip2 (TRAF3 interacting protein 2)
- Ptgdr2 (prostaglandin D2 receptor 2)
- Ltb4r1 (leukotriene B4 receptor 1)
- Retnla (resistin like alpha)
- Ms4a4a (membrane-spanning 4-domains, subfamily A, member 4A)
- Fcer2a (Fc receptor, IgE, low affinity II, alpha polypeptide)
- Il13 (interleukin 13)
- Chi3l1 (chitinase 3 like 1)
- Selp (selectin, platelet)
- Il4 (interleukin 4)
- Igh-7 (immunoglobulin heavy chain 7 (heavy chain of IgE))
- Il21r (interleukin 21 receptor)
- Hpse (heparanase)
- Stat6 (signal transducer and activator of transcription 6)
- Kdm6b (KDM1 lysine (K)-specific demethylase 6B)
- Tpsb2 (tryptase beta 2)
- Ccr6 (C-C motif chemokine receptor 6)
